Organism: Mus musculus
Source: miEAA, GO Annotations indirect mature

microRNAs (12):
- mmu-miR-129-1-3p
- mmu-miR-129-2-3p
- mmu-miR-129-5p
- mmu-miR-1896
- mmu-miR-3064-5p
- mmu-miR-3085-3p
- mmu-miR-342-3p
- mmu-miR-433-3p
- mmu-miR-465a-5p
- mmu-miR-465b-5p
- mmu-miR-465c-5p
- mmu-miR-877-5p

microRNA set: positive regulation of interleukin-15 production (GO:0032738)
